16S rRNA (guanine(1207)-N(2))-methyltransferase activity
Escherichia coli K-12, Gene Ontology annotations

Catalysis of the reaction: S-adenosyl-L-methionine + guanosine(1207) in 16S rRNA = N(2)-methylguanosine(1207) in 16S rRNA + S-adenosyl-L-homocysteine.

Identifier: GO:0052914
Parent terms: is a rRNA (guanine-N2-)-methyltransferase activity
Aspect: molecular function
Evidence codes: IDA direct assay; IEA electronic annotation

Genes annotated directly (1):
- rsmC (16S rRNA m(2)G1207 methyltransferase): enables, IDA PMID:9873033; IEA
